# Uterus Female 60-69

Organism: Homo sapiens
Source: Enrichr library GTEx Tissues V8 2023
Set type: genes expressed above or below average in a tissue or tissue sample
Resource: https://gtexportal.org/home/

Up-regulated or higher (100):
- EPHB4 (EPH receptor B4)
- ALDH1A2 (aldehyde dehydrogenase 1 family member A2)
- ISLR (immunoglobulin superfamily containing leucine rich repeat)
- SULF2 (sulfatase 2)
- SERTM1 (serine rich and transmembrane domain containing 1)
- TIPE3 (TNF alpha induced protein 8 like 3)
- HOXD3 (homeobox D3)
- RAX2 (retina and anterior neural fold homeobox 2)
- EMX2 (empty spiracles homeobox 2)
- AR (androgen receptor)
- ISOC1 (isochorismatase domain containing 1)
- TBC1D1 (TBC1 domain family member 1)
- GATA2 (GATA binding protein 2)
- PLXDC1 (plexin domain containing 1)
- PBX1 (PBX homeobox 1)
- BTBD19 (BTB domain containing 19)
- CCDC171 (coiled-coil domain containing 171)
- RPRM (reprimo, TP53 dependent G2 arrest mediator homolog)
- PCDHB7 (protocadherin beta 7)
- CAPN6 (calpain 6)
- MEIS2 (Meis homeobox 2)
- PLEKHH2 (pleckstrin homology, MyTH4 and FERM domain containing H2)
- KCNAB3 (potassium voltage-gated channel subfamily A regulatory beta subunit 3)
- RSPO1 (R-spondin 1)
- FRMD7 (FERM domain containing 7)
- INTS11 (integrator complex subunit 11)
- PRLR (prolactin receptor)
- LINGO2 (leucine rich repeat and Ig domain containing 2)
- HOXD9 (homeobox D9)
- FOXO6 (forkhead box O6)
- SLC37A3 (solute carrier family 37 member 3)
- WT1 (WT1 transcription factor)
- ACSM3 (acyl-CoA synthetase medium chain family member 3)
- STK26 (serine/threonine kinase 26)
- PGR (progesterone receptor)
- B3GLCT (beta 3-glucosyltransferase)
- PTK7 (protein tyrosine kinase 7 (inactive))
- ZBTB12 (zinc finger and BTB domain containing 12)
- HOXA10 (homeobox A10)
- RERG (RAS like estrogen regulated growth inhibitor)
- TEX15 (testis expressed 15, meiosis and synapsis associated)
- POMGNT2 (protein O-linked mannose N-acetylglucosaminyltransferase 2 (beta 1,4-))
- ADGRG4 (adhesion G protein-coupled receptor G4)
- XKR5 (XK related 5)
- CIC (capicua transcriptional repressor)
- TULP1 (TUB like protein 1)
- NLGN2 (neuroligin 2)
- ZNF333 (zinc finger protein 333)
- KLHL13 (kelch like family member 13)
- NXNL2 (nucleoredoxin like 2)
- ADAM33 (ADAM metallopeptidase domain 33)
- RAMP1 (receptor activity modifying protein 1)
- MYO15B (myosin XVB)
- TBL1X (transducin beta like 1 X-linked)
- LCN10 (lipocalin 10)
- LEFTY2 (left-right determination factor 2)
- ATP8B4 (ATPase phospholipid transporting 8B4 (putative))
- HOXA11 (homeobox A11)
- HOXD4 (homeobox D4)
- ESR1 (estrogen receptor 1)
- IGFBP5 (insulin like growth factor binding protein 5)
- SLC5A4 (solute carrier family 5 member 4)
- SMO (smoothened, frizzled class receptor)
- EBF4 (EBF transcription factor 4)
- KCNG1 (potassium voltage-gated channel modifier subfamily G member 1)
- RAD51B (RAD51 paralog B)
- DET1 (DET1 partner of COP1 E3 ubiquitin ligase)
- HAUS5 (HAUS augmin like complex subunit 5)
- LONRF2 (LON peptidase N-terminal domain and ring finger 2)
- PCDHB15 (protocadherin beta 15)
- PTGER3 (prostaglandin E receptor 3)
- SUPT20HL2 (SUPT20H like 2)
- SYTL4 (synaptotagmin like 4)
- OR10R2 (olfactory receptor family 10 subfamily R member 2)
- IL17RD (interleukin 17 receptor D)
- MUS81 (MUS81 structure-specific endonuclease subunit)
- TMEM200B (transmembrane protein 200B)
- TCF23 (transcription factor 23)
- RAP2C (RAP2C, member of RAS oncogene family)
- SPACA6 (sperm acrosome associated 6)
- SLC24A3 (solute carrier family 24 member 3)
- HOXD10 (homeobox D10)
- OSR2 (odd-skipped related transciption factor 2)
- TAS2R20 (taste 2 receptor member 20)
- TRPC4 (transient receptor potential cation channel subfamily C member 4)
- DCHS1 (dachsous cadherin-related 1)
- MEIS3 (Meis homeobox 3)
- HOXD8 (homeobox D8)
- ZNF516 (zinc finger protein 516)
- SPEF2 (sperm flagellar and cilia associated 2)
- CLEC4F (C-type lectin domain family 4 member F)
- SUPT20HL1 (SUPT20H like 1)
- MEIS1 (Meis homeobox 1)
- ADAMTS19 (ADAM metallopeptidase with thrombospondin type 1 motif 19)
- MATN1 (matrilin 1)
- HOXD11 (homeobox D11)
- CDH24 (cadherin 24)
- BNC2 (basonuclin zinc finger protein 2)
- TUBE1 (tubulin epsilon 1)
- HOXA6 (homeobox A6)
